pheochromocytoma/paraganglioma syndrome 6
Homo sapiens, Rat Genome Database disease ontology annotations

A paraganglioma characterized by the development of neuroendocrine neoplasms, known as paragangliomas that has material_basis_in heterozygous mutation in the SLC25A11 gene on chromosome 17p13.

Identifier: DOID:0061221
Synonyms: Paragangliomas 6; PGL6; PPGL6; SLC25A11-RELATED CONDITION
Parent terms: is a Hereditary Paraganglioma-Pheochromocytoma Syndromes
Evidence codes: IAGP association of genotype and phenotype

Genes annotated directly (1):
- SLC25A11 (solute carrier family 25 member 11): IAGP from ClinVar; IAGP from OMIM; IAGP from ClinVar PMID:25741868; 1 more
